Reperfusion Injury in Myocardial ischemia
Homo sapiens, Enrichr library Elsevier Pathway Collection

Set type: genes taking part in a curated pathway
Resource: http://www.transgene.ru/disease-pathways/

Genes (27):
- AIFM1 (apoptosis inducing factor mitochondria associated 1)
- APAF1 (apoptotic peptidase activating factor 1)
- BAK1 (BCL2 antagonist/killer 1)
- BAX (BCL2 associated X, apoptosis regulator)
- BBC3 (BCL2 binding component 3)
- BCL2 (BCL2 apoptosis regulator)
- BCL2L11 (BCL2 like 11)
- CACNA1C (calcium voltage-gated channel subunit alpha1 C)
- CACNA2D1 (calcium voltage-gated channel auxiliary subunit alpha2delta 1)
- CACNB2 (calcium voltage-gated channel auxiliary subunit beta 2)
- CASP3 (caspase 3)
- CASP9 (caspase 9)
- CAT (catalase)
- CTSA (cathepsin A)
- CYCS (cytochrome c, somatic)
- ENDOG (endonuclease G)
- HDAC1 (histone deacetylase 1)
- HMGB1 (high mobility group box 1)
- HSPA1A (heat shock protein family A (Hsp70) member 1A)
- MRE11 (MRE11 double strand break repair nuclease)
- NOS1 (nitric oxide synthase 1)
- PARP1 (poly(ADP-ribose) polymerase 1)
- PARP2 (poly(ADP-ribose) polymerase 2)
- PPID (peptidylprolyl isomerase D)
- SLC25A4 (solute carrier family 25 member 4)
- SOD1 (superoxide dismutase 1)
- VDAC1 (voltage dependent anion channel 1)
